# Thromboxane A2 receptor signaling

Organism: Homo sapiens
Source: Harmonizome dataset PID Pathways
Set type: pathway
Association: protein-pathway associations from curated pathways
Measurement: association by literature curation

Genes (54):
AKT1, ARHGEF1, ARR3, ARRB2, BLK, DNM1, EGF, EGFR, FGR, FYN, GNA11, GNA12, GNA13, GNA14, GNA15, GNAI2, GNAQ, GNB1, GNB5, GNG2, GRK2, GRK3, HCK, ICAM1, LCK,
LYN, MAPK11, MAPK14, NHERF1, NOS3, PIK3CG, PIK3R5, PIK3R6, PLCB2, PRKACA, PRKCA, PRKCD, PRKCE, PRKCG, PRKCH, PRKCQ, PRKCZ, PTGDR, PTGIR, RAB11A, RAC1, RHOA, ROCK1, SELE, SRC,
SYK, TGM2, VCAM1, YES1

Link: http://public.ndexbio.org/#/network/27d5800d-6196-11e5-8ac5-06603eb7f303
